Organism: Bos taurus
Source: Gene Ontology annotations
Aspect: cellular component
Evidence codes: IEA electronic annotation; ISS sequence or structural similarity

Genes annotated directly (8):
- CFAP126 (cilia and flagella associated protein 126): is active in, ISS
- CFAP144 (cilia and flagella associated protein 144): is active in, ISS
- CFAP210 (cilia and flagella associated protein 210): is active in, IEA; ISS
- CFAP276 (cilia and flagella associated protein 276): is active in, ISS
- CFAP45 (cilia and flagella associated protein 45): is active in, ISS; IEA
- CFAP52 (cilia and flagella associated protein 52): is active in, IEA; ISS
- ENKUR (enkurin, TRPC channel interacting protein): is active in, ISS; IEA
- TEKTL1 (tektin like 1): is active in, ISS; IEA

Genes annotated directly: is active in, IEA (5):
- CFAP90 (cilia and flagella associated protein 90)
- CFAP77 (cilia and flagella associated protein 77)
- SPMIP10 (sperm microtubule inner protein 10)
- PACRG (parkin coregulated)
- CFAP20 (cilia and flagella associated protein 20)

GO term: axonemal B tubule inner sheath
A structural network of microtubule inner proteins (MIPs) located inside the lumen of the B tubule of the axonemal microtubule doublet that helps stabilize the B tubule.
Identifier: GO:0160112
Parent terms: is a cellular anatomical structure; part of A axonemal microtubule; part of axonemal microtubule doublet inner sheath
